# DNA Replication(Homo sapiens)

Organism: Homo sapiens
Source: Harmonizome dataset WikiPathways Pathways 2014
Set type: pathway

Genes (41):
- CDC45 (cell division cycle 45)
- CDC6 (cell division cycle 6)
- CDC7 (cell division cycle 7)
- CDK2 (cyclin dependent kinase 2)
- CDT1 (chromatin licensing and DNA replication factor 1)
- DBF4 (DBF4-CDC7 kinase regulatory subunit)
- GMNN (geminin DNA replication inhibitor)
- MCM10 (minichromosome maintenance 10 replication initiation factor)
- MCM2 (minichromosome maintenance complex component 2)
- MCM3 (minichromosome maintenance complex component 3)
- MCM4 (minichromosome maintenance complex component 4)
- MCM5 (minichromosome maintenance complex component 5)
- MCM6 (minichromosome maintenance complex component 6)
- MCM7 (minichromosome maintenance complex component 7)
- ORC1 (origin recognition complex subunit 1)
- ORC2 (origin recognition complex subunit 2)
- ORC3 (origin recognition complex subunit 3)
- ORC4 (origin recognition complex subunit 4)
- ORC5 (origin recognition complex subunit 5)
- ORC6 (origin recognition complex subunit 6)
- PCNA (proliferating cell nuclear antigen)
- POLA1 (DNA polymerase alpha 1, catalytic subunit)
- POLA2 (DNA polymerase alpha 2, accessory subunit)
- POLD1 (DNA polymerase delta 1, catalytic subunit)
- POLD2 (DNA polymerase delta 2, accessory subunit)
- POLD3 (DNA polymerase delta 3, accessory subunit)
- POLD4 (DNA polymerase delta 4, accessory subunit)
- POLE (DNA polymerase epsilon, catalytic subunit)
- POLE2 (DNA polymerase epsilon 2, accessory subunit)
- PRIM1 (DNA primase subunit 1)
- RFC1 (replication factor C subunit 1)
- RFC2 (replication factor C subunit 2)
- RFC3 (replication factor C subunit 3)
- RFC4 (replication factor C subunit 4)
- RFC5 (replication factor C subunit 5)
- RPA1 (replication protein A1)
- RPA2 (replication protein A2)
- RPA3 (replication protein A3)
- RPA4 (replication protein A4)
- UBA52 (ubiquitin A-52 residue ribosomal protein fusion product 1)
- UBC (ubiquitin C)

Link: http://www.wikipathways.org/instance/WP466_r79981
